Organism: Homo sapiens
Source: Harmonizome dataset GO Biological Process Annotations
Set type: biological process
Association: gene-biological process associations from curated gene annotations
Measurement: association by literature curation

Genes (9):
- FUT1 (fucosyltransferase 1 (H blood group))
- FUT9 (fucosyltransferase 9)
- FUT2 (fucosyltransferase 2 (H blood group))
- POFUT3 (protein O-fucosyltransferase 3)
- FUT6 (fucosyltransferase 6)
- FUT4 (fucosyltransferase 4)
- FUT5 (fucosyltransferase 5)
- FUT7 (fucosyltransferase 7)
- FUT8 (fucosyltransferase 8)

Set: fucose catabolic process
The chemical reactions and pathways resulting in the breakdown of fucose (6-deoxygalactose). (Gene Ontology, GO_0019317)
Link: http://amigo.geneontology.org/amigo/term/GO:0019317
